Organism: Homo sapiens
Source: MSigDB 2026.2.Hs, Human Phenotype Ontology

Members (578):
SCYL1, SPG7, DNASE1L3, RFC1, TNFRSF1B, CISD2, TPI1, SCN11A, HSD3B7, TRIM63, SELENOI, SPTLC2, MT-TF, COA7, SIGMAR1, GPR101, NGF, DARS2, CTDP1, SCO2, CTSD, NF2, HIKESHI, ATXN3, TRIP4,
MT-TK, LYST, STARD7, PEX5, EXOSC8, MT-TL1, ELP1, TFG, DHH, SCP2, PRF1, SLC52A2, CPLANE1, DDHD1, IFRD1, MT-TQ, HSPB3, MATR3, NTRK1, XPA, GJC2, DNAJC30, UCHL1, MAU2, GJB6,
AP1B1, BTNL2, GTF2E2, ITPR1, CTLA4, DNM2, TRMT5, PEX12, NALCN, FDX2, INSR, UNC13D, SUCLA2, PLXNA1, NFU1, GJB2, PEX16, SUMF1, AFG3L2, CACNA1S, NOTCH2, NEUROG1, RAD21, NFASC, SAMD9L,
FLRT1, WFS1, GDAP1, ABCA1, RFC4, MPV17, SLC25A19, SAA1, VPS13D, PPIB, HADH, CYP2U1, CA2, KLC2, TRAPPC11, HADHB, RNU4-2, FBXO38, MPLKIP, AGTPBP1, RAB32, LRSAM1, SLC12A6, TRIM2, LRPPRC,
WARS1, ALS2, HARS1, SGPL1, BRAF, LGI1, KIF1C, ERCC3, HLA-DQA1, DNAJC3, ACO2, TDP1, ATXN8OS, POLR3B, FGA, FGD4, VAMP1, NHLRC1, ARHGEF10, COASY, MORC2, HNRNPA1, MT-TE, TARS1, DSTYK,
MT-ND3, AAAS, VPS41, HFE, TGFB1, COX18, MT-TS1, IBA57, KLC4, XK, ALDH18A1, SMC1A, CTSA, SLC5A6, LYZ, TGM6, UNC13A, CPSF3, VCP, MAP2K1, DNAJB6, GARS1, ERLIN2, ATXN8, FIG4,
MARCHF6, ATP5PO, OPA1, KRT5, PLAAT3, PDYN, B4GALNT1, SLC5A7, PLEKHG5, IDUA, TK2, FXN, FLNC, AGXT, POLG2, HLA-DPB1, YARS1, CD59, RNF113A, MT-ATP6, GBE1, MT-TW, MYH3, MYF6, HNRNPA2B1,
PIGB, PRDX3, MARS1, NOTCH3, GUK1, SLC25A46, TTPA, HADHA, EGR2, PLD3, HLA-B, PEX6, COX20, GCK, RNU7-1, LAMA2, LDB3, NIPBL, SCN10A, FMR1, NAGA, DHX9, SLC25A4, RAB18, ARHGAP19,
DMD, KLHL9, ARSB, ATPAF2, CPOX, ADAMTSL2, HDAC8, ARHGEF2, EXOSC9, BORCS5, MAG, BAG3, SORD, ERCC4, SMC3, ELOVL4, NDRG1, NARS1, XPC, AIP, C19orf12, PHF6, ATXN10, NAGS, TTBK2,
MOGS, MPZ, PGAM2, PLA2G6, PNPLA6, MGAT2, VRK1, PDE4D, NRCAM, POLR3A, BUD13, ADA2, SBF2, SPTBN1, HLA-DQB1, PDK3, GET4, ATP5F1A, SURF1, PEX10, SPTBN4, SACS, TREX1, TEFM, PMP22,
RIPOR2, RYR1, BORCS8, MT-ND5, COQ4, PMP2, MEGF10, STAT3, MT-ND4L, SH3TC2, ATP5MK, DNMT1, PPFIA3, MT-ND4, GBA2, ALDH4A1, RRM1, FGF14, MANBA, WAS, GNB2, SNAP29, COMP, MFF, MICU1,
COA8, FLVCR1, PPP2R2B, ADAR, KRT14, RAB3GAP2, NPTX1, TBCB, TBC1D20, TBC1D24, TBCE, BIN1, CLCF1, ADAT3, RETREG1, CNTNAP1, CEP126, ATL3, MT-TS2, MT-CO1, YEATS2, TTR, AMACR, SLC46A1, GCDH,
MAP2K2, MFN2, NAGLU, SYNE1, ABCC8, PLEKHG4, DYNC1H1, NDUFS2, TRPV4, SEPTIN9, MTMR14, KIF1A, PTPN22, TWNK, POLG, CRAT, FA2H, PHYH, ATP13A2, HLA-DPA1, SCARB2, KRAS, CBLIF, IARS2, CCND1,
WDR48, MCM3AP, KIF5A, ZFR, ATP1A1, DST, ARL6IP1, VWA1, EDNRB, MT-CO2, HYCC1, STXBP2, CYP7B1, GALC, MED25, JPH1, MT-ND1, NDC1, GNAS, DDB2, AHCY, ARSI, GAN, PNPT1, DHX16,
PIK3R5, EPM2A, LIG3, PTRH2, EXOSC3, PIEZO2, SLC52A3, PDX1, ERCC1, COA3, SMPD1, DPM1, RAB3GAP1, MYD88, REEP1, FBN1, RAI1, COX6A1, EMILIN1, B2M, GNPTAB, KCNJ18, SPG11, ERCC8, HSPB1,
AR, CAPN1, STX11, ERCC5, ATP5F1D, MTHFR, RPS6KC1, SCN9A, ATXN1, NEFL, KCNK9, CLP1, TBCD, RNASEH2C, ERBB2, AARS1, PLP1, PRX, GJB1, SEMA6B, LSM11, RNF168, CAPRIN1, INF2, ASCC1,
RNASEH1, MT-ND6, EPG5, ELOVL5, ZFHX3, PEX1, ARSA, CADM3, CD28, CHCHD10, RPIA, NF1, MT-TV, PPOX, DGUOK, ATAD3A, SLC30A10, PEX7, CLCN6, SETX, SLC25A15, PTCRA, PRICKLE1, MYH14, IGHMBP2,
PRKAR1A, HEXB, MYOT, ACER3, RNU6ATAC, EBP, ATP1A3, DCAF8, BCKDK, HSPB8, DTNA, PRTN3, RMND1, GRM1, ATP11A, GMPPA, HSD17B4, SAMHD1, EEFSEC, DEGS1, TNXB, WNK1, SHMT2, ERCC6, ERCC2,
HINT1, DKK1, GTF2H5, GFM2, RTN2, HPDL, KPNA3, TUBA4A, TXN2, TYMP, MT-CYB, COG8, PSAP, LITAF, ABHD12, ATP5F1E, DMXL2, GBA1, COQ7, P4HA2, TMEM70, ATP6V1B2, ATP7B, PSMC3, SOX10,
MPC1, KIF1B, ITPR3, ALAD, DIAPH3, PEX11B, LMNA, ERBB3, MTMR2, FBLN5, DCAF17, BSCL2, PDSS1, RCC1, CYP27A1, BRD4, SPG21, KARS1, RNASEH2A, MT-ATP8, AIFM1, AP5Z1, AP1S1, SAMD12, LETM1,
ATL1, ZFYVE26, GSN, CACNA1A, FAH, MTRFR, BMP6, GTPBP2, RRM2B, KCNJ10, PMPCA, AMPD2, RNF170, UBA1, MT-TH, VPS13A, NEFH, FUCA1, XRCC1, SYT2, PTRHD1, GCLC, MRE11, SBF1, ABCD1,
DNM1L, PNKP, ACOX1, HMBS, CD4, APTX, MME, FDXR, INS, OTOF, TBCK, PRPS1, NEMF, PI4K2A, LTBP3, KCNJ11, SPTLC1, NMNAT1, GABRA3, COL6A1, DBR1, UQCRC1, CARS1, HK1, NARS2,
TIMM8A, MT-CO3, TOP3A, CCT5, LMNB1, YME1L1, PACSIN3, PMM2, MT-ND2, NEU1, RNASEH2B, TUBB3, RNF220, MTRR, IFIH1, SIL1, SERPING1, NGLY1, TIMMDC1, GLE1, PLOD1, IRF4, REPS1, HLA-DRB1, XRCC4,
NOTCH2NLC, SPTAN1, RAB7A

Gene list: HP_ABNORMAL_PERIPHERAL_NERVOUS_SYSTEM_PHYSIOLOGY
Abnormal peripheral nervous system physiology. Any functional abnormality of the part of the nervous system that consists of the nerves and ganglia outside of the brain and spinal cord. []
Exact source: HP:0032120
